GO term: initiation-specific glycolipid 1,6-alpha-mannosyltransferase activity
Species: Candidozyma auris
Database: Gene Ontology annotations
Description: Catalysis of the transfer of an alpha-D-mannosyl residue from GDP-mannose to Man(8)GlcNAc or Man(9)GlcNAc via an alpha-(1->6)-D-mannosyl-D-mannose linkage to form Man(9)GlcNAc or Man(10)GlcNAc, respectively. This is the first step specific to the biosynthesis of the outer chain of yeast mannoproteins.
Identifier: GO:0033164
Synonyms: glycolipid 6-alpha-mannosyltransferase activity
Parent terms: is a alpha-1,6-mannosyltransferase activity
Aspect: molecular function
Evidence codes: IEA electronic annotation

Genes annotated directly (1):
- B9J08_002123: enables, IEA
